Organism: Homo sapiens
Source: Enrichr library BioPlex 2017
Set type: proteins that physically interact with the named protein or belong to its complex
Resource: http://bioplex.hms.harvard.edu/

Genes (10):
- GNB2 (G protein subunit beta 2)
- FBXO2 (F-box protein 2)
- TUBA4A (tubulin alpha 4a)
- AP5B1 (adaptor related protein complex 5 subunit beta 1)
- MED20 (mediator complex subunit 20)
- MYH11 (myosin heavy chain 11)
- ACTBL2 (actin beta like 2)
- TUBB8 (tubulin beta 8 class VIII)
- VWA1 (von Willebrand factor A domain containing 1)
- TUBB3 (tubulin beta 3 class III)

Gene set: GDF9
